# Enlarged Epididymis (MP:0004931)

Organism: Mus musculus
Source: Enrichr library KOMP2 Mouse Phenotypes 2022
Set type: genes associated with a phenotype
Resource: https://www.mousephenotype.org/

Genes (62):
Adamts15, Anxa1, Apom, Atp2b1, Bpifa2, Btbd17, Calcb, Casc3, Cd300e, Cdk9, Cdkn1a, Cgnl1, Clasp1, Creb3, Crybb3, Cst9, Ecscr, Egfl8, Epha6, Gas2l1, Gata2, Gbgt1, Gdap1, Gpr65, Gprc5b,
Gpx1, Il20rb, Katna1, Katnip, Kcnj3, Kcnk18, Klhl1, Lamtor1, Lrit3, Lrrc17, Mfsd2a, Nos3, Paqr8, Pcnp, Pdik1l, Peli3, Phf19, Plekha8, Prkab1, Ranbp2, Rbm22, Rgcc, Sacm1l, Sgpl1, Shfl,
Slc25a18, Slc6a14, Slitrk1, Spata22, Ssbp2, Tdrp, Tmem106b, Tmem174, Tst, Vti1a, Xk, Zc3h4
